Organism: Homo sapiens
Source: Harmonizome dataset GO Biological Process Annotations 2023
Set type: biological process
Association: gene-biological process associations from curated gene annotations
Measurement: association by literature curation

Genes (34):
- HMGB2 (high mobility group box 2)
- PINX1 (PIN2 (TERF1) interacting telomerase inhibitor 1)
- HMGB1 (high mobility group box 1)
- TRAF6 (TNF receptor associated factor 6)
- SKI (SKI proto-oncogene)
- PYHIN1 (pyrin and HIN domain family member 1)
- SUMO4 (small ubiquitin like modifier 4)
- POU4F2 (POU class 4 homeobox 2)
- EGF (epidermal growth factor)
- TRIM6 (tripartite motif containing 6)
- RB1 (RB transcriptional corepressor 1)
- HES1 (hes family bHLH transcription factor 1)
- NGF (nerve growth factor)
- SIRT2 (sirtuin 2)
- MMP8 (matrix metallopeptidase 8)
- PRKN (parkin RBR E3 ubiquitin protein ligase)
- GATA3 (GATA binding protein 3)
- TWIST1 (twist family bHLH transcription factor 1)
- PPARG (peroxisome proliferator activated receptor gamma)
- NEUROD1 (neuronal differentiation 1)
- IGF1 (insulin like growth factor 1)
- PARK7 (Parkinsonism associated deglycase)
- NME1 (NME/NM23 nucleoside diphosphate kinase 1)
- TGFB1 (transforming growth factor beta 1)
- HAND2 (heart and neural crest derivatives expressed 2)
- EDF1 (endothelial differentiation related factor 1)
- CEBPG (CCAAT enhancer binding protein gamma)
- FOXC1 (forkhead box C1)
- H1-0 (H1.0 linker histone)
- MMP9 (matrix metallopeptidase 9)
- TXN (thioredoxin)
- PLAUR (plasminogen activator, urokinase receptor)
- POU4F1 (POU class 4 homeobox 1)
- NIBAN2 (niban apoptosis regulator 2)

Gene set: positive regulation of DNA binding
Any process that increases the frequency, rate or extent of DNA binding. DNA binding is any process in which a gene product interacts selectively with DNA (deoxyribonucleic acid). (Gene Ontology, GO_0043388)
Link: http://amigo.geneontology.org/amigo/term/GO_0043388
